Organism: Drosophila melanogaster
Source: FlyBase phenotype annotations (phenotypic class, or the anatomical structure affected)
Aspect: phenotypic class

Genes whose perturbation gives this phenotype (157):
- scb: scb<Vol-1> (dominant) PMID:9461212; scb<Vol-2> PMID:14659098; scb<Vol-1> PMID:14659098; 1 more
- trbl: trbl<3-54> PMID:18430923
- drl: drl<P1> (progressive) PMID:14659098; drl<2> PMID:12488817; drl<exc21> PMID:12488817; 2 more
- rut (rutabaga): Adcy1<rut-2080> (recessive) PMID:20188656; Adcy1<unspecified> (recessive) PMID:10970024; Adcy1<rut-178> (recessive) PMID:15522971; 26 more
- pst: pst<1>
- Pka-C1: Pka-C1<X4> (heat sensitive) PMID:10467582; Pka-C1<B3> (dominant) PMID:19075226; Pka-C1<B3> (dominant) PMID:15522971; 3 more
- Dop2R: Dop2R<Δ2> (adult stage) PMID:27466338; Dop2R<Δ1> (adult stage) PMID:27466338
- scrib: scrib<1> (dominant) PMID:27263975
- chyo: chyo<1>
- armi (armitage): armi<72.1> (recessive) PMID:16413491
- w: w<1118> PMID:18385379
- vls: val<1>; val<2>; val<3>
- M6: M6<EY07032> PMID:25224183
- aPKC: aPKC<PKM.hs> (heat sensitive) PMID:11914720
- CASK: CASK<β-null> PMID:23543616
- slmb: slmb<pingiel>
- rg: rg<1> (cold sensitive) PMID:23790035; rg<KG02343> (cold sensitive) PMID:23790035; rg<1> PMID:20015341; 2 more
- Ten-a: Ten-a<cbd-KS171> PMID:16452971; Ten-a<cbd-KS96> PMID:16452971; Ten-a<cbd-2254> PMID:16452971
- shn: shn<umnitza>
- neur: neur<GAL4-A101> PMID:18794519; neur<KX9> PMID:18794519; neur<1> PMID:18794519
- mAChR-A: mAChR-A<MI13848> (adult stage) PMID:31215865
- Mob2: Mob2<trezor>
- prem: prem<1>
- park: park<25> (adult stage) PMID:28435104
- laska: laska<1>
- ss: ss<a40a> PMID:24736732
- jack: jack<1>
- Drep2: Drep2<ex13> (recessive) PMID:25392983
- fabp: fabp<hs.PG> (heat sensitive) PMID:21298037
- EcR: EcR<C300Y> (dominant) PMID:19342482; EcR<NP5219> (dominant) PMID:19342482; EcR<A483T> (dominant, heat sensitive) PMID:19342482; 3 more
- 5-HT2A: 5-HT2A<PL00052> (larval stage, conditional) PMID:28777821
- mura: mura<1>; mura<2>
- sra: sra<1> PMID:14668437; sra<2> PMID:14668437
- gry: gry<1>
- mol (moladietz): mol<1>
- mir-980: mir-980<NP3544> (adult stage) PMID:26876166
- sbr: sbr<10> PMID:12624931
- ppk28 (pickpocket 28): ppk28<Δ> (adult stage) PMID:28504254
- beluy: beluy<2>; beluy<1>
- Nsun2: Nsun2<ex1> PMID:22541559
- Rab32: Rab32<beck-2>; Rab32<beck-1>
- lilli: lilli<189Y> (recessive) PMID:18310460
- NPFR: NPFR<c01896> (larval stage, nutrition conditional) PMID:26234537; NPFR<c01896> PMID:19837040
- dbr: dbr<NP1380> (adult stage) PMID:21991383; dbr<72Y> (adult stage) PMID:21991383; dbr<NP1169> (adult stage) PMID:21991383
- aru: aru<8.128> PMID:21818402; aru<S13> PMID:21818402
- dru: dru<1>
- dikar (dikar): dikar<E3145> PMID:17893736; dikar<E3145> (dominant) PMID:17893736
- Atg8a: Atg8a<EP362> (recessive) PMID:23995066
- ccd: ccd<KS135> PMID:16452971
- ps: ps<ΔRLTS> (adult stage) PMID:28525754
- CrebB: CrebB<b.hs> PMID:17145505; CrebB<b.hs> PMID:16135747; CrebB<b.hs> PMID:15470148; 3 more
- Fmr1: Fmr1<3> (male) PMID:20463240; Fmr1<Δ50M> PMID:25921541; Fmr1<3> PMID:18776892; 8 more
- Atx2: Atx2<KI.ΔcIDR-GFP> (adult stage) PMID:29772202; Atx2<KI.ΔmIDR-GFP> (adult stage) PMID:29772202
- Arl1: arl<1>
- Nf1: Nf1<P2> PMID:10706287; Nf1<c00617> PMID:20668197; Nf1<P2> PMID:20668197; 2 more
- Dop1R1: Dop1R1<f02676> (adult stage) PMID:28504254; Dop1R1<f02676> (adult stage) PMID:25139953; Dop1R1<f02676> (adult stage) PMID:31591396; 2 more
- jurka: jurka<1>
- arap: arap<1>
- toi: toi<1>
- TrpA1: TrpA1<ins> (adult stage) PMID:25042591
- Adf1: Adf1<hs.PD> PMID:10939338; Adf1<le60> (recessive) PMID:10939338; Adf1<nal> (recessive); 3 more
- orb2: orb2<ΔQ> PMID:17965711; orb2<Δ> (dominant) PMID:22284910; orb2<Δ80Q> PMID:22284910; 1 more
- mir-276a: mir-276a<Rosa>
- gish: gish<04895> (dominant) PMID:20826312; gish<MB896> (semidominant) PMID:20826312; gish<KG03891> (dominant) PMID:20826312
- AstA (Allatostatin A): AstA<SK4> (adult stage) PMID:27997541; AstA<SK1> (adult stage) PMID:27997541
- pum: pum<milord-1>; pum<milord-1> PMID:12593794; pum<milord-2>; 1 more
- tur: tur<1>; tur<1> PMID:3939242; tur<1> PMID:121760
- Ube3a: Ube3a<15B> PMID:18701717; Ube3a<EP3214> (adult stage) PMID:27335463
- Fas2: Fas2<rd2> PMID:11440718; Fas2<rd2>; Fas2<rd1> PMID:11440718; 1 more
- cer: cer<G6085> (adult stage) PMID:28504254; cer<E29> PMID:15269770; cer<+t2.2> PMID:15269770; 2 more
- Prx2: prx<1>
- Orc3: Orc3<E17> PMID:1321066; Orc3<vr6.35> PMID:1321066; Orc3<lE372> PMID:1321066; 9 more
- G9a: G9a<DD1> (adult stage) PMID:21245904; G9a<DD2> (adult stage) PMID:21245904
- per: per<01> PMID:22323813; per<s> (recessive) PMID:15522971; per<01> (recessive) PMID:15522971; 1 more
- avg: avg<1>
- drk: drk<ΔP24> PMID:19244537
- hiw: hiw<ΔN> PMID:23063437; hiw<ND9> PMID:23063437
- ebo: ebo<1041> PMID:16452971; ebo<ebo-KS263> PMID:16452971; ebo<678> PMID:16452971; 1 more
- bs: bs<1348> (adult stage, dominant) PMID:24012317; bs<2> (adult stage, dominant) PMID:24012317; bs<1348> PMID:19342592
- fs(1)Yb (female sterile (1) Yb): nov<1>
- Nipped-B: Nipped-B<407> (adult stage, male) PMID:26544867; Nipped-B<292.1> (adult stage, male) PMID:26544867
- Psn: Psn<K2> (adult stage, male, progressive) PMID:20631179; Psn<S048015a> (adult stage, male, progressive) PMID:20631179; Psn<S049314a> (adult stage, male, progressive) PMID:20631179; 6 more
- repo: repo<EX84> (adult stage, dominant) PMID:25855172; repo<03702> (adult stage, dominant) PMID:25855172; repo<64> (adult stage, dominant) PMID:25855172
- zol: zol<1>
- rijiy: rijiy<1>
- amn: amn<28A> (semidominant) PMID:10516293; amn<unspecified> (recessive) PMID:8283252; amn<EX> (recessive) PMID:7754370; 23 more
- Syn: Syn<97> PMID:15255973
- 14-3-3zeta: 14-3-3ζ<5.9> PMID:8938125; 14-3-3ζ<7B> PMID:8938125; 14-3-3ζ<X1> PMID:8938125; 5 more
- Lis-1: lis<1>
- mirta: mirta<1>
- Appl: Appl<d> PMID:25609621; Appl<d> (adult stage) PMID:26274614
- barb: barb<2>; barb<1>
- Fas3: Fas3<rijiyII>
- S6kII: S6kII<ign-Δ58-1> PMID:15525759; S6kII<ign-P1> (male limited) PMID:15525759; S6kII<ign-Δ24-3> (recessive) PMID:15525759
- cher: cher<joy>; cher<EPSΔ5> (recessive) PMID:20190856; cher<joy> (recessive) PMID:20190856
- Rgk1: Rgk1<Δ> (adult stage, recessive) PMID:28416593
- pyx (pyrexia): pyx<3> (adult stage) PMID:25042591
- Dysb: Dysb<e01028> (adult stage) PMID:22049342
- nord: nord<1>
- pain: pain<EP2621> PMID:23247253; pain<EP2451> (dominant) PMID:23247253; pain<GAL4> (dominant) PMID:23247253; 1 more
- dnc: Pde4<dnc-1> (adult stage) PMID:28416593; Pde4<dnc-1> (adult stage) PMID:24130506; Pde4<dnc-1> (adult stage) PMID:25568131; 16 more
- mbm: mbm<N337> PMID:10466722
- svr: svr<1> (recessive) PMID:20386952; svr<poi> (recessive) PMID:20386952
- Ptp10D: Ptp10D<chi> PMID:17442824; Ptp10D<EP1172> PMID:17442824
- mGluR: mGluR<112b> (adult stage, dominant) PMID:23720628; mGluR<112b> (adult stage, male) PMID:20631179; mGluR<112b> PMID:25392983
- PCB: Pcb<CB-0292-3> (adult stage) PMID:25447741; Pcb<EP2547> (adult stage, recessive) PMID:25447741
- vsg: vsg<1>
- Gclm: Gclm<box>
- mrt: mrt<1>
- john: john<1>
- elm: elm<10-110> PMID:18430923
- rho: rho<iks>
- zlo: zlo<1>
- Scamp (scamp): Scamp<63A> PMID:25478561
- Nmdar1: Nmdar1<EP3511> PMID:20015341; Nmdar1<EP3511> PMID:22681692; Nmdar1<EP331> PMID:20015341; 1 more
- rogdi: rogdi<1>
- kra: kra<krasavietz> PMID:12593794; kra<krasavietz>
- nemy: nemy<P153> (recessive) PMID:10970024; nemy<45> PMID:19064935; nemy<P153> PMID:12149133; 2 more
- Src64B: Src64B<chingis-khan>
- diana: diana<1>
- Nlg4: Nlg4<MB03367> (adult stage) PMID:27335463
- mil: mil<2>; mil<1>; mil<1> PMID:24736732
- DopEcR: DopEcR<c02142> (adult stage) PMID:24130506
- klg: klg<ruslan> (recessive) PMID:19104051; klg<ruslan>
- spoon: spoon<P1> (recessive) PMID:17690248
- mld: mld<DTS3-1> (dominant) PMID:19342482; mld<DTS3-1> (dominant) PMID:24130506
- Nrg: Nrg<849> PMID:16452971
- teq: teq<f01792> (adult stage) PMID:28504254; teq<f01792> PMID:16902143; teq<f01792> PMID:19220480
- P171: P171<P171> (recessive) PMID:10970024
- Su(H): Su(H)<IB115> (adult stage, dominant) PMID:19863271; Su(H)<hs.PS> (adult stage) PMID:19863271; Su(H)<8> (adult stage, dominant) PMID:19863271
- for: for<s> (recessive) PMID:18310460
- nob: nob<KS49> PMID:16452971
- 2mit: 2mit<c03963> PMID:24098788
- rsh: rsh<1> (adult stage) PMID:28504254; rsh<1> (adult stage) PMID:27195782; rsh<unspecified> PMID:11914720; 1 more
- N: N<icd.hs> (adult stage, conditional) PMID:25791355; N<nd-3> PMID:23904617; N<nd-1> PMID:23904617; 5 more
- tau: tau<KO> (adult stage) PMID:31488613; tau<MI03440> (adult stage) PMID:31488613
- pxb (pxb): pxb<baikal>
- Tsc1: Tsc1<R453X> (adult stage) PMID:27335463
- Pink1: Pink1<B9> (adult stage) PMID:28435104
- Raf: rafl<1>
- eas: eas<unspecified> PMID:11691997; eas<unspecified> PMID:15143285
- ikar: ikar<1>
- Gp210: Gp210<lady>
- Gld2: Gld2<DN.867-1360.hs.Tag:FLAG> (heat sensitive) PMID:18780789
- P95: P95<P95> (recessive) PMID:10970024
- CRMP: Crmp<supK1> PMID:22649077; Crmp<supIa1> PMID:22649077
- osk: osk<norka>; osk<norka> PMID:12593794
- ccb: ccb<ks127> PMID:16452971
- KCNQ: KCNQ<186> (adult stage) PMID:23638087
- pigeon: pigeon<P1> (progressive) PMID:14659098; pigeon<P1> PMID:8295074; pigeon<P1> PMID:7576632; 1 more
- Tbh: Tbh<nM18> (adult stage) PMID:25728694; Tbh<nM18> PMID:14627633; Tbh<nM18> PMID:20228998
- Mmp1: mmp<1>
- CenG1A: CenG1A<EY01217> (dominant) PMID:25921541
- be: be<P1> (recessive) PMID:19144841; be<EY08069> (recessive) PMID:19144841
- tun: tun<1>
- Mcm3: Mcm3<smu> (adult stage) PMID:27283469
- eag: eag<4PM> PMID:16135747

Further genes annotated to more specific terms (16):
- brp (bruchpilot)
- CG17646 (uncharacterized protein)
- CoRest (CoRest)
- CG7857 (uncharacterized protein)
- dod (dodo)
- Mettl14 (Methyltransferase like 14)
- CG17807 (uncharacterized protein)
- chk (chaski)
- Dhps (Deoxyhypusine synthase)
- Pen (Pendulin)
- CG42795 (uncharacterized protein)
- CG1640 (uncharacterized protein)
- TER94 (Transitional endoplasmic reticulum 94)
- uex (unextended)
- Graf (GTPase regulator associated with FAK)
- CG3164 (uncharacterized protein)

Phenotype: abnormal memory
Phenotype that is any abnormality in memory (GO:0007613). 'memory' is defined as: 'The activities involved in the mental information processing system that receives (registers), modifies, stores, and retrieves informational stimuli. The main stages involved in the formation and retrieval of memory are encoding (processing of received information by acquisition), storage (building a permanent record of received information as a result of consolidation) and retrieval (calling back the stored information and use it in a suitable way to execute a given task).'
Identifier: FBcv:0000398
Synonyms: memory defective
Parent terms: is a abnormal behavior
Child terms with annotated genes: abnormal short-term memory (11); abnormal medium-term memory (4); abnormal long-term memory (6); decreased efficacy of memory (15)
